nephronophthisis 18
Rattus norvegicus, Rat Genome Database disease ontology annotations

A nephronophthisis that has material basis in homozygous or compound heterozygous mutation in the CEP83 gene on chromosome 12q22.

Identifier: DOID:0111125
Synonyms: CEP83-RELATED CONDITION; NPHP18
Parent terms: is a nephronophthisis
Evidence codes: ISO sequence orthology

Genes annotated directly (1):
- Cep83 (centrosomal protein 83): ISO from OMIM; ISO from ClinVar PMID:16199547
